Organism: Arabidopsis thaliana
Source: Gene Ontology annotations
Aspect: molecular function
Evidence codes: IEA electronic annotation; IMP mutant phenotype; ISS sequence or structural similarity

Genes annotated directly (2):
- RGP1 (reversibly glycosylated polypeptide 1): enables, ISS PMID:9207152
- IRX1: enables, IMP PMID:9165747; IEA

Genes annotated directly: enables, IEA (25):
CESA4 CSLB02 CESA2 ATCSLB05 CSLG2 CSLD2 CESA10 CSLD6 CSLD3 CESA5 CESA9 CESA6 CSLG3 CSLE1 CSLB03 CSLD1 CSLD5 CEV1 CSLG1 CSLB01 CSLB04 CESA1 CSLD4 CSLB06 IRX3

GO term: cellulose synthase (UDP-forming) activity
Catalysis of the reaction: UDP-glucose + ((1,4)-beta-D-glucosyl)(n) = UDP + ((1,4)-beta-D-glucosyl)(n+1).
Identifier: GO:0016760
Parent terms: is a cellulose synthase activity; is a UDP-glucosyltransferase activity
